Organism: Mus musculus
Source: miEAA, GO Annotations indirect mature

microRNAs (20):
mmu-miR-24-3p, mmu-miR-15a-5p, mmu-miR-449a-5p, mmu-miR-3961, mmu-miR-34c-5p, mmu-miR-709, mmu-miR-3071-5p, mmu-miR-449c-5p, mmu-miR-466d-5p, mmu-miR-466i-5p, mmu-miR-425-5p, mmu-miR-149-5p, mmu-miR-466k, mmu-miR-669b-5p, mmu-miR-34a-5p, mmu-miR-758-3p, mmu-miR-760-5p, mmu-miR-466l-5p, mmu-miR-449b, mmu-miR-34b-5p

microRNA set: asymmetric, glutamatergic, excitatory synapse (GO:0098985)
